Organism: Homo sapiens
Source: Enrichr library PFOCR Pathways 2023
Set type: genes read from a pathway figure of a published paper
Resource: https://pfocr.wikipathways.org/

Genes (9):
GAB1, GRB2, HGF, MET, MTOR, PAK1, RAC1, SRC, STAT3

Gene set: PMC6321285 F1
Study: PMC6321285
